Organism: Homo sapiens
Source: DisGeNET, all sources
Class: Neoplastic Process

Score 0.3 or more (1):
PRKAR1A

Score below 0.1, mostly text-mined (50):
CALB2, SERP2, GNAS, IL6, MEFV, SAMD9, NLRP3, AKT1, ARSD, CASP8, CYP2C9, DHX9, TYMP, FUS, GPT, HCL2, HIF1A, IL10, IRF7, KIT, MUC1, MUC2, MUC5AC, MYC, MYH8,
PIK3CA, PIK3CB, PIK3CD, PIK3CG, CCL2, STAT1, THBD, TP53, TYK2, VEGFA, VIM, HMGA2, HAND1, TRS-AGA2-3, SMUG1, IFIT5, SERP1, FLVCR1, CD274, CWC15, VKORC1, TIPE2, CTTNBP2, AGAP2, TRS-AGA3-1

Disease: Myxoma
UMLS: C0027149
